microRNA set: cholesterol ester hydrolysis involved in cholesterol transport (GO:0090122)
Species: Homo sapiens
Database: miEAA, GO Annotations indirect mature

microRNAs (1):
hsa-miR-197-3p
